Organism: Homo sapiens
Source: miEAA, NPInter mature

microRNAs (29):
hsa-miR-186-3p, hsa-miR-744-3p, hsa-miR-518f-3p, hsa-miR-523-3p, hsa-miR-23b-3p, hsa-miR-522-3p, hsa-miR-29b-2-5p, hsa-miR-95-3p, hsa-miR-519b-3p, hsa-miR-34c-3p, hsa-miR-519a-3p, hsa-miR-384, hsa-miR-2909, hsa-miR-23c, hsa-miR-324-3p, hsa-miR-449a, hsa-miR-526a-5p, hsa-miR-149-3p, hsa-miR-520c-3p, hsa-miR-519c-3p, hsa-miR-3121-3p, hsa-miR-518d-3p, hsa-miR-518e-3p, hsa-miR-1296-5p, hsa-miR-23a-3p,
hsa-miR-449b-3p, hsa-miR-330-3p, hsa-miR-34a-3p, hsa-miR-130a-3p

microRNA set: KIAA1462
